PMC7505550-mmc3.xlsx-Sars72h Vs Mock Down-Unnamed 0
Homo sapiens, Enrichr library Rummagene signatures

Study: PMC7505550
Set type: gene sets mined from supplementary tables of open-access papers
Resource: https://rummagene.com/

Labelled down (1278):
ERICH2, LMBRD1, EPOR, CFAP221, CDK5RAP2, ZHX1, PALMD, EEF2K, PPARGC1A, ABAT, KCNS3, COQ9, PPM1H, ATP5MGL, NAA38, CLASP2, GPR171, GRIA2, IL17D, SNX31, NR2F1, FRMD3, ATP5MC3, MAGI3, LRGUK,
UQCRH, CFAP61, SHC3, RALGPS1, SSBP2, DNAAF6, DNAAF11, SPATA6L, ATP6V1A, SLC15A2, RTN3, ANP32B, UQCRHL, CLTRN, DYNC1I1, ZNF852, ABI3BP, TNFAIP8, BRS3, PER3, WDFY2, CARMIL1, PPFIA4, JARID2, PDZRN4,
AMY1B, AZI2, RANBP3L, S1PR1, BUB1B, PLA2G4A, SLC20A2, EZR, CAPN7, IFIT1B, PCP4, SPPL2A, DPH7, L3MBTL3, PLCL1, ELL3, PFDN5, MBOAT2, PARD6B, CMPK2, DAPL1, ATP2B2, GABRA3, KCNMA1, EIF3F,
ATP13A5, DCUN1D2, ODAD2, PRND, RPL31, COX4I1, PLD1, PARD3B, CFAP107, GON7, ENTPD1, EPHX1, PAG1, SERTM1, PEX11A, ATP6AP2, DNAJB9, LRRC37A3, SNX2, POLR3E, SCAI, LRP8, MPC1, ADAM22, KCNIP1,
CKMT1A, CADM1, GPHN, GMCL2, PEX1, TUBGCP3, ASAH1, EPX, TRIL, ARHGAP11A, BRWD1, NFXL1, ROR2, LPXN, SAMHD1, AGBL2, USP30, ISM2, KBTBD7, SLC39A12, ARHGAP42, HIPK3, H4C13, PRPSAP1, SKIDA1,
RAB3IP, CPEB3, SH3YL1, LNPK, PTPRK, CDS1, TUBD1, PPP2R5A, LDB2, ELOVL4, GDF11, AGAP1, SASH1, GNB3, GPM6A, H4C11, ATP8A1, TAB3, GPC3, GALNT5, KDR, DGKE, TBL1Y, RAB11FIP2, TTLL9,
GOT1, CPA2, TMEM183BP, MIA2, PIK3AP1, CA14, BTD, CTAGE1, TRAPPC9, LRRTM4, TBL1X, ARGLU1, FAM8A1, LY75-CD302, CCDC30, TNFSF10, ST3GAL1, OCA2, KANK1, TNKS2, CCDC121, DGKG, JPH1, CAPSL, EYA1,
CTAGE8, HYCC1, CPS1, HRH2, PXK, RAB8B, NIBAN1, DAAM1, ZNF280D, C2CD2, XK, ADRA2C, IQANK1, ATP2B3, TMEM59, ADAMTS18, MPHOSPH8, GMCL1, GALNT18, ECEL1, SEC14L5, NRN1, CTDSPL, HEATR4, COL10A1,
DIRAS2, TCTN2, GMPS, IRAG2, SLC18B1, NOL3, CSGALNACT1, LINGO2, TMEM68, WSCD2, RGS9BP, HOATZ, KLHL32, MPC2, ING2, HORMAD2, SEC31B, CPVL, ASH1L, CCDC191, SLC13A4, GPR85, EPHX2, SELENOW, USP46,
RXRG, LUC7L3, ETFDH, REPS2, ATP1A2, TANC2, NHLRC3, GNA14, HIGD2A, NELL2, MASP2, MOB1B, SASS6, THUMPD2, CYP4V2, TMEM123, CNNM3, ALDH6A1, KSR1, AMY2B, SATB2, QSER1, RORA, CTSL, MTX2,
CLDN16, ATP5F1A, LPAR4, CARF, VWA3A, MAGEH1, WDR91, TMEM38A, MTARC2, DNAI1, IGDCC3, MRPL58, RSAD2, INSYN2A, INSR, UBA5, IFI27L1, MTR, MEGF9, ACAD11, CCSAP, ANXA4, KLHL15, SLC15A4, SLC25A38,
FGFR2, WFIKKN2, PCYOX1, SYTL3, PTPN4, ST13, CACHD1, AIFM3, SCN5A, IL5RA, LAPTM4A, PIGP, MAP3K8, SOCS5, PTPRN2, CBLL2, NEK5, BTBD8, RBM43, CCSER1, CDCA7, MTSS1, SELENOP, PRICKLE1, GDPD1,
PCYT1B, NHSL2, KLHDC2, EPAS1, HAS3, RGS7BP, KCNJ13, SMARCA2, SPAG8, SH2D4A, FAM13A, FABP6, PARVB, GPSM2, HESX1, IRS4, CHKA, BCL11B, DCN, ST3GAL5, ADI1, TRPM3, AKAP5, HELQ, RGS22,
PI4K2B, TMEM72, AP1G2, HSD17B12, GLCCI1, DET1, CCDC170, TRMT9B, TDRD6, CLDN2, KCNH5, ANAPC16, GSTM3, SDHAF3, TEKT1, GPR160, SLC60A1, CKMT1B, TMEM14A, FHAD1, MAST4, DR1, TMEM163, ENPP4, ARNT,
HLA-DRA, HMGN3, H4C12, EYA4, UBR7, HS6ST3, TBC1D1, MCEE, NQO2, NUDT16, PROM1, SPATA7, L3MBTL1, PM20D2, OTX2, RASL11B, ITPR1, CRYL1, RPL3, HIF3A, MED12L, APPL2, CYP7B1, TBC1D32, TOP2A,
PRSS37, SUCLG1, SLC2A12, ADAMTS9, STC1, CREBRF, IFI27, DYNLRB2, PLEKHM3, SYDE2, PIR, MTMR10, SLC2A13, SMAD3, AGBL4, CACNA2D4, GAS2L3, RCBTB2, ACADSB, SLC22A5, PRR16, CTAGE4, NLGN1, RPL22, TMEM232,
ATP1B1, IFRD1, ARFGEF2, STRCP1, ACYP1, MMUT, SEMA4G, DNAH6, KIT, TAF4B, NPR3, HEXIM2, TAGAP, SOD1, SETDB2, GATAD2B, NUDT19, PNISR, CFAP90, ARIH1, CREBZF, MAP3K19, NUCB2, RTN4, THRB,
IL16, TSPAN7, TACR3, PLEKHF2, ZFYVE16, SPTLC3, CTBS, ZNF483, MPP1, P4HA1, POPDC3, CCDC178, PDE8A, PDE6B, USP2, CTAGE15, MRPS25, SIRT5, ZBTB26, GLRB, H1-2, LRTOMT, CLEC2D, PAIP2B, BTN2A1,
BCHE, KIZ, DNAI7, FGD6, KAT7, PDE2A, AMER2, DDX60, PLIN1, RPS13, ANGEL2, ARL13B, SOS1, FHIP1A, ATP2C1, DNAH12, MFSD8, PDZD2, ACVR2A, CNGB1, CAMK1D, CBLL1, ERMAP, SEMA6D, KCNA1,
PPIL6, DNMBP, EFHC1, APH1B, PHTF1, PPM1K, PHKB, PTGR3, BTC, TPP1, WDR17, MDH1B, DZIP3, PRDM16, LYN, EXOC6, MAN1C1, NAPEPLD, EAF2, AFF1, DOCK3, RSBN1L, SERINC5, DMXL2, ZNF652,
ADAMTS6, RBM47, HDC, CASZ1, SCAPER, FOLR1, ABCA5, RIMKLB, DONSON, CALN1, DMXL1, COG6, STEAP2, DTNA, CEP126, GRHL1, CEP44, SDCCAG8, BLNK, IFT172, DENND2C, NCKAP5, TTR, DNAJB4, PFKM,
H4C6, TCTN1, TDRP, CREG1, HERC1, ANKEF1, CYBRD1, STK36, RAVER2, HIGD2B, MAP3K13, PPP1CC, TRPM7, CACNB4, CISD1, SOX5, PCBD2, DEPDC7, NDNF, SLC25A27, UBXN10, FOXO3, MBD5, FAM107A, CST3,
MUSK, MOSPD1, CFAP157, FNBP4, SYNJ1, CCDC28A, RNF207, MMS22L, ALDOC, GPC6, CFAP73, HVCN1, COLEC12, CA3, WIF1, PCNX4, FBXO15, SLC71A1, STOX1, TMEM86A, DPY19L2P2, TXNDC16, SPOCK1, SAMD8, TRPM1,
NKAIN3, SLC26A5, GRAMD1B, H4C8, RAPGEF5, SEC63, CSMD3, PTGS1, ZMAT1, N4BP2L1, XYLT1, PLBD1, SLC25A37, SEC24B, MORN5, AMY1A, MYB, USP49, TARBP1, FECH, LRRC37B, RDM1, PPP4R4, EIF4G3, PTPRD,
FBP2, TTN, HOOK1, PAXBP1, NIPSNAP2, TMEM106C, SLCO3A1, ACYP2, GCLM, LTA4H, NT5DC1, MPZL2, LPIN1, SVOPL, PALS1, TC2N, OCLN, TMEM107, DMRT1, OPCML, SLC24A4, TLE5, P2RY14, UQCRC2, SLC5A6,
ZDBF2, MARK3, CCDC141, MARCHF6, KLHL28, THG1L, AK9, PAK5, CYP27A1, RSPH3, DRAM2, MCCC1, GRIA3, ITM2A, SLA, GCLC, PCBP2, PPP1R1B, CRY2, SIAE, TAF1D, CDHR3, PDPR, VRK3, DOCK5,
ZKSCAN7, IPO13, MRPS6, ZNF471, PLEKHA6, DRC1, RPS27, HTR2C, FAM227A, SRGAP3, THRA, NIM1K, ADAMTS17, ZNF474, DENND4A, ARMCX4, RIBC2, PLCH1, NCOR1, HS2ST1, DNAH11, LIN7A, SMARCA1, IDH1, KLHDC1,
CIRSR, NTRK2, TLK1, HSF2, EYA2, ZNF445, CCDC148, RBM5, LY75, B3GLCT, HMGN1, LRRC28, MSI2, NPY1R, ZNF606, KIAA1958, PJVK, SOX6, PMEL, NR2C2, ABRAXAS1, NOAZFP, EML6, SPEF2, AIM2,
FABP5P3, APLP2, GPR143, UPP2, ZNF880, GSTM4, ARHGEF9, NME9, TTC14, RNF144A, STOX2, SRSF5, WHAMM, FAM110B, LRIT2, SLC22A17, TMEM183A, SLC17A8, KCNB1, SLC5A5, COA5, ZSWIM5, NFIC, WSB1, NID2,
EDA, NARS2, SLC4A10, CPE, TTC23L, SNED1, JHY, COBLL1, HSD17B4, H4C9, UGT2A1, ZNF25, KCNA5, SOSTDC1, CDKN1C, TDRD3, ANKRD44, RETREG1, ART3, MERTK, SLC4A4, KCNE2, TMEM106B, ATP5MG, PHKA1,
UNC5A, PSAP, SSTR2, PTER, SMAD9, UQCRB, LRRC18, ATRAID, H4C15, PTPRJ, TOMM7, PRNP, DPY19L2P1, ARL6IP1, PAN2, RNPC3, TRPV4, ZNF235, PTPN18, MAP2K5, LRRN2, KBTBD3, PNKD, RC3H1, MAOA,
RAB4A, IFI30, PTPRC, AHCYL1, C1S, ESRRG, ST13P4, SDHD, ZIC4, TFCP2L1, CACNB2, FDX1, ATP6AP1, STEAP1B, CACNA2D3, TESMIN, LETMD1, NMNAT3, ELOVL7, CYP39A1, H4C2, CNTN3, LYRM7, MTRF1L, SORL1,
ABCG1, KLHL31, SCAND1, MAK, TBC1D31, SNCAIP, LCORL, ZFAND5, COLQ, RPS4X, CLXN, TTLL7, PROS1, NDUFA5, RPL15, SLC22A8, VEGFA, AARD, SMPDL3A, STOML3, ZBBX, SHANK2, AGL, DOP1A, EIF4B,
HPS4, COX14, NAA25, ADHFE1, CCDC33, PRRG4, HECA, CLDN12, UBE2Q2, NR6A1, NCOA1, WHRN, SERF2, GALNT12, CDHR1, FUCA1, CDC42SE2, RAD51B, IFT46, CPXM2, ZFYVE28, CMTM4, ACVR1C, FAXDC2, FAM161A,
CTNND2, DOCK8, FBXL17, DSN1, CFAP276, BDH2, CERKL, CRHR2, MYO1D, FCHO2, TNRC6B, CCDC15, PBX1, NSUN7, EIF3L, TAOK3, GSTM2, NOP53, FAM184A, SLC46A3, LMO3, HPGD, CNTN5, H4C4, ACSS1,
CPNE5, TTLL4, SERPIND1, RAB11FIP1, NAPB, NDRG2, PFN4, PPIF, NR3C1, CC2D2A, KAT8, OARD1, ADD3, HERC6, GLS2, STEAP1, CHRNA3, SLC41A1, PLA2G1B, OGT, SGPP2, URI1, DCDC2, NDRG1, SATB1,
TUBE1, CDKL2, AQP4, GASK1A, SYPL1, APOE, SERPING1, MEIS1, RAB37, DGAT2, EPB41L4B, SESN3, IQUB, KLHL24, MASP1, AK4P3, SUGP2, SPAG6, PUS10, FLVCR2, TCEA3, KRT12, DHRS3, FAM13C, USH2A,
JAK2, NR3C2, ANXA9, OSBP2, SPACA9, CBX5, SFMBT2, NAP1L2, ID2, SLC40A1, AK3, TOB1, IFI27L2, CDC14C, GNA13, TPD52, GARNL3, CDC14B, PIK3C3, EFHB, GRAMD2B, NPC2, KCTD7, CLK4, FCHSD2,
INTS10, BBS9, DPP4, CLDN10, WDR49, GPR155, ARMC2, GLOD4, PECR, SRD5A2, CHIC1, UBN2, TMEM170A, MRPS18A, UVRAG, SCN8A, NHLRC2, FAM216B, LYPD6B, NNT, ITM2B, GGA2, CFAP53, SLC13A3, DNAH7,
IQCK, ST13P5, ZMYND8, DPY19L2, BTN2A3P, PRCP, CIB4, ASB9, ENPP1, AFDN, NEK7, H4C3, RABL2B, CIRBP, ACBD5, REEP1, ACAT1, TMEM254, KIF21A, SLC5A3, CNMD, SLITRK5, SLC26A3, SHISAL1, RALGAPA2,
NKTR, CMKLR2, RNF13, MLF1, SPZ1, TMEM50B, RNLS, MDM4, SERPINF1, KATNAL2, ARR3, PRTG, PACRG, KIAA1328, TIAL1, KIAA0753, FBXO8, CFAP43, NEK11, SLC25A40, RPGR, CFAP210, SCG5, DENND1A, MLLT10,
LAMB1, PLAG1, SNRNP200, ARHGEF37, AQP1, ARHGAP28, ATF7IP, FAM81B, NEB, GIPC2, MITF, ERMP1, WDPCP, ABCD2, FARS2, SLC4A5, RIDA, ZFP14, DNER, VEPH1, SGMS1, PURA, FRAS1, CPM, SLC31A1,
RPA2, TCAIM, LIM2, CFAP52, NPR2, BRCA2, SLIT3, NAAA, TNRC18, ATP1B2, ABTB3, TSHZ1, MANSC1, TMEM245, BBS5, WDR93, VAT1L, NPL, ENPP5, N4BP2L2, CTAGE9, DGKB, PABIR2, CHN2, TOMT,
TRAPPC11, PIWIL2, SPATA20, EIF3E, AMY2A, SNX3, CFAP418, NUDT7, ATXN7, TYRP1, OXR1, WNT5A, ADAMTSL3, H4C16, VWA8, SLC9D1, ELAPOR2, CTSV, RABL2A, EMX2, CALML4, EPHA4, ARHGAP20, COQ7, PLPPR5,
SFRP5, TMEM185A, H4C14, ASPH, SLC35F5, ANO5, CA2, FAM167A, PDIK1L, SPAG16, CAMK4, RAB28, FBXO9, SCPEP1, JAK3, PUM2, ABCA4, SLC10A7, PAQR5, STRA6, AMY1C, F5, CTAGE6, TMEM263, TDRD7,
LINGO1, ZBTB25, H4C1, CNNM2, PDK4, P2RY13, PLPP3, APOBEC2, ZGRF1, STRC, PGM5, GPI, TMEM26, ADGB, DYDC2, CTSK, CAMLG, CAPRIN2, LRP2BP, KDM5D, IGSF9, DOCK9, FAM180A, DNHD1, DENND1B,
STX16, IFIT1, TMC5, PLD5, CWF19L2, DYRK4, CEP95, SLC25A12, BRD10, TIGD4, SNTG1, PNN, NDUFB5, MAP2K6, LRRC37A, TMEM8B, CDC14A, CLDN19, SEPTIN10, NEK9, ACSL6, EFHC2, CNOT6L, CFAP126, GRIK1,
NUDT2, ERBB4, PABIR3, TAFA1, LRRC37A2, PDE4DIP, CASQ1, RSRP1, BMP2, RABGAP1L, GALM, CFAP54, FYB2, HEXIM1, MINDY1, NWD1, LYRM4, ZFP2, CALM1, SLC7A8, SCN11A, CLDN5, PPP1R3E, SLC29A3, GET1,
TGFBR3, PARM1, DKK3, FGD4, KCTD6, CHCHD7, CFAP70, FZD5, HECTD4, SLC24A2, EFCAB6, ATE1, TEX2, ZNF248, SH3BGR, ALDH9A1, FAM47E-STBD1, MARVELD2, SLC44A1, TBC1D30, GLT8D2, KLHL2, MEGF10, FAM89A, COL4A3,
ATP11C, RPL13A, MLLT3, PTCH1, PRKCQ, TDRD9, RBM39, IGIP, ADCY9, PPP3CC, FAM47E, PHYHIPL, AK4, FABP5, HYDIN, KAT6B, BMF, IGFBP5, FREM2, PITPNM3, ATM, SOX12, KLHL3, BTN2A2, SLC23A2,
PRELID2, SVIP, GABRR1, H4C5, SERPINI1, CLEC1B, PPARA, SLC35A3, TEX15, STARD4, FAM217B, GALNT11, SLC39A11, CADPS2, CDH23, TMEM116, HNMT, PVALB, ASXL3, ERP29, FZD3, CDH3, VPS13D, ADGRG2, ITPKB,
EFR3A, EZH1, PWWP2A
